Organism: Candida tropicalis MYA-3404
Source: Gene Ontology annotations
Aspect: biological process
Evidence codes: IEA electronic annotation

Genes annotated directly (3):
- MLS1 (malate synthase): acts upstream of or within, IEA
- ICL1 (isocitrate lyase 1): acts upstream of or within, IEA
- FOX2 (bifunctional hydroxyacyl-CoA dehydrogenase/enoyl-CoA hydratase): acts upstream of or within, IEA

GO term: glyoxylate cycle
A modification of the TCA cycle occurring in some plants and microorganisms, in which isocitrate is cleaved to glyoxylate and succinate. Glyoxylate can then react with acetyl-CoA to form malate.
Identifier: GO:0006097
Synonyms: glyoxylate bypass
Parent terms: is a carbohydrate metabolic process; is a glyoxylate metabolic process
